Set: long qt syndrome
Species: Homo sapiens
Database: Enrichr library OMIM Disease
Set type: genes associated with a disease
Resource: http://www.omim.org/downloads

Genes (12):
AKAP9, ALG10, ANK2, CACNA1C, CAV3, KCNE1, KCNE2, KCNH2, KCNJ2, KCNQ1, SCN4B, SCN5A
